# ubiquitin-like protein reader activity

Organism: Rattus norvegicus
Source: Gene Ontology annotations
Aspect: molecular function
Evidence codes: IEA electronic annotation; ISO sequence orthology

A molecular adaptor that recognizes and binds a target protein containing a ubiquitin-like modification and that brings the target protein into contact with another protein to allow those proteins to function in a coordinated way.

Genes annotated directly (1):
- Stk38 (serine/threonine kinase 38): enables, IEA; ISO

Further genes annotated to more specific terms (22):
Ankrd13a, Ankrd13b, Ankrd13d, Ccdc38, Ddrgk1, Dnajb2, Dnajc2, Faap20, Fan1, Hgs, Jarid2, Pex1, Pex6, Plaa, Riok3, Rnf169, Saysd1, Sqstm1, Tp53bp1, Uimc1, Usp15, Vcp

Identifier: GO:0140035
Synonyms: ubiquitination-like modification-dependent protein binding; ubiquitination-like protein reader activity
Parent terms: is a protein-macromolecule adaptor activity
Child terms with annotated genes: ubiquitin-modified protein reader activity (20); UFM1-modified protein reader activity (3)
